neuroblast proliferation
Gallus gallus, Gene Ontology annotations

The expansion of a neuroblast population by cell division. A neuroblast is any cell that will divide and give rise to a neuron.

Identifier: GO:0007405
Parent terms: is a neural precursor cell proliferation; part of generation of neurons
Child terms with annotated genes: neuroblast division (6)
Aspect: biological process
Evidence codes: IEA electronic annotation; IMP mutant phenotype

Genes annotated directly (4):
- IGF1 (insulin like growth factor 1): involved in, IMP (occurs in vestibulocochlear nerve) PMID:14550788
- KCNA1 (potassium voltage-gated channel subfamily A member 1): involved in, IEA
- PLXNB2 (plexin B2): involved in, IEA
- RACGAP1 (Rac GTPase activating protein 1): involved in, IEA

Further genes annotated to more specific terms (6):
- RAB10 (RAB10, member RAS oncogene family)
- ARHGEF2 (Rho/Rac guanine nucleotide exchange factor 2)
- DOCK7 (dedicator of cytokinesis 7)
- SOX5 (SRY-box 5)
- AKNA (AT-hook transcription factor)
- DCT (dopachrome tautomerase)
